Organism: Mus musculus
Source: Gene Ontology annotations
Aspect: biological process
Evidence codes: IBA biological aspect of ancestor; IMP mutant phenotype

Genes annotated directly (3):
- Kdf1 (keratinocyte differentiation factor 1): involved in, IMP PMID:24075906; IBA
- Sfn (stratifin): involved in, IMP PMID:24075906
- Trp63 (transformation related protein 63): involved in, IMP PMID:24075906

GO term: regulation of epidermal cell division
Any process that modulates the frequency, rate or extent of the physical partitioning and separation of an epidermal cell into daughter cells. An epidermal cell is any of the cells that make up the epidermis.
Identifier: GO:0010482
Parent terms: is a regulation of cell division
Regulates: regulates epidermal cell division
